Organism: Mus musculus
Source: ChIP-Atlas target genes
Method: ChIP-seq peaks within 1 kb of the transcription start site, averaged over public experiments; at most 1,000 genes are listed

Genes ranked by mean peak score (13):
- Oasl1 (2'-5' oligoadenylate synthetase-like 1)
- Asmt (acetylserotonin O-methyltransferase)
- Dux (double homeobox)
- Crebzf (CREB/ATF bZIP transcription factor)
- Sspn (sarcospan)
- Sfi1 (Sfi1 homolog, spindle assembly associated (yeast))
- Rps29 (ribosomal protein S29)
- Vmn2r4 (vomeronasal 2, receptor 4)
- Mtrnr2l7 (mt-Rnr2 like 7)
- Scn8a (sodium channel, voltage-gated, type VIII, alpha)
- Erdr1x (erythroid differentiation regulator 1 x)
- Clcn4 (chloride channel, voltage-sensitive 4)
- Trp53bp1 (transformation related protein 53 binding protein 1)

Factor: Baz1b (bromodomain adjacent to zinc finger domain, 1B)
